# Recurrent upper and lower respiratory tract infections

Organism: Homo sapiens
Source: DisGeNET, all sources
Class: Finding

Score 0.1 to 0.3 (10):
GLI3, RAG1, RAG2, UNG, ZAP70, USP9X, CLASP1, AICDA, DCLRE1C, RNU4ATAC

UMLS: C1842777
